Bone Marrow Failure and Diabetes Mellitus Syndrome
Rattus norvegicus, Rat Genome Database disease ontology annotations

An autosomal recessive disorder characterized by the onset of manifestations of bone marrow failure, such as anemia, thrombocytopenia, and dyserythropoiesis, in infancy or early childhood. Caused by homozygous mutation in the DUT gene on chromosome 15q15.

Identifier: DOID:9009085
Synonyms: BMFDMS
Parent terms: is a Congenital Bone Marrow Failure Syndromes; is a diabetes mellitus
Evidence codes: ISO sequence orthology

Genes annotated directly (1):
- Dut (deoxyuridine triphosphatase): ISO from OMIM; ISO from ClinVar PMID:25741868
